microRNA set: RTP1
Species: Homo sapiens
Database: miEAA, miRTarBase mature

microRNAs (1):
- hsa-miR-335-5p
